Organism: Homo sapiens
Source: Harmonizome dataset DISEASES Text-mining Gene-Disease Association Evidence Scores
Set type: disease
Association: gene-disease associations from automated text-mining of biomedical literature
Measurement: association by text-mining

Genes (22):
- AP3B1 (adaptor related protein complex 3 subunit beta 1)
- ELANE (elastase, neutrophil expressed)
- PNP (purine nucleoside phosphorylase)
- IL3 (interleukin 3)
- GFI1 (growth factor independent 1 transcriptional repressor)
- ADA (adenosine deaminase)
- TAFAZZIN (tafazzin, phospholipid-lysophospholipid transacylase)
- MATK (megakaryocyte-associated tyrosine kinase)
- UROS (uroporphyrinogen III synthase)
- CSF2 (colony stimulating factor 2)
- MPO (myeloperoxidase)
- CSF3 (colony stimulating factor 3)
- LEF1 (lymphoid enhancer binding factor 1)
- THPO (thrombopoietin)
- SLC17A5 (solute carrier family 17 member 5)
- CELA1 (chymotrypsin like elastase 1)
- REL (REL proto-oncogene, NF-kB subunit)
- CDC42 (cell division cycle 42)
- RUNX1 (RUNX family transcription factor 1)
- LCK (LCK proto-oncogene, Src family tyrosine kinase)
- FUT4 (fucosyltransferase 4)
- PRTN3 (proteinase 3)

Set: cyclic hematopoiesis
OMIM mapping confirmed by DO. [SN]. (Human Disease Ontology, DOID_5339)
